Organism: Macaca mulatta
Source: Gene Ontology annotations
Aspect: biological process
Evidence codes: IBA biological aspect of ancestor; IEA electronic annotation; ISS sequence or structural similarity

Genes annotated directly (2):
- CHRNA5 (cholinergic receptor nicotinic alpha 5 subunit): involved in, IBA; IEA
- CHRNA7 (cholinergic receptor nicotinic alpha 7 subunit): involved in, IEA; ISS

Genes annotated directly: involved in, IBA (7):
CHRNA1 CHRNA2 CHRNA3 CHRNA4 CHRNA6 CHRNB3 LOC719678

Genes annotated directly: involved in, IEA (4):
- CHRNB2 (cholinergic receptor nicotinic beta 2 subunit)
- MAPK1 (mitogen-activated protein kinase 1)
- HMOX1 (heme oxygenase 1)
- BCL2 (BCL2 apoptosis regulator)

Further genes annotated to more specific terms (6):
- B2M (beta-2-microglobulin)
- BAD (BCL2 associated agonist of cell death)
- CHRNB1 (cholinergic receptor nicotinic beta 1 subunit)
- NFKB1 (nuclear factor kappa B subunit 1)
- TNF (tumor necrosis factor)
- RELA (RELA proto-oncogene, NF-kB subunit)

GO term: response to nicotine
Any process that results in a change in state or activity of a cell or an organism (in terms of movement, secretion, enzyme production, gene expression, etc.) as a result of a nicotine stimulus.
Identifier: GO:0035094
Parent terms: is a response to chemical
Child terms with annotated genes: behavioral response to nicotine (4); cellular response to nicotine (5)
